# NOTCH1 (notch receptor 1)

Organism: Homo sapiens
Source: ChIP-Atlas target genes
Method: ChIP-seq peaks within 1 kb of the transcription start site, averaged over public experiments; at most 1,000 genes are listed

Genes ranked by mean peak score (1000):
HES4, MAF1, KHSRP, DOLPP1, ARRDC4, RNF13, KAT7, LZTFL1, CNOT1, SPATC1L, RUMY3, RUMY4, SOD2, SRGAP2B, SPTLC2, SRGAP2, RUMY1, SRGAP2C, RUMY2, HLTF, HNRNPL, RAB11B, ACAT2, ACTN1, CCNL2,
TUBB4B, SLC25A38, P4HB, ANKRD39, HMGCS1, SERTAD1, HOMEZ, FBXO5, RRM2, ZNF775, SLC25A42, ALKBH7, NUCB2, SACK1D, FDFT1, STIP1, SIRT2, NFKBIB, RXRA, PRKACA, F11R, CIC, UCKL1, BMAL1, GATAD2A,
H3C15, H3C14, ENPP5, AKR1E2, TEPSIN, NDUFAF8, WDR62, THAP8, PMF1-BGLAP, PMF1, GATAD2B, HES1, KLF10, IFRD2, MAMSTR, TMEM160, CNOT3, RFX1, ATP5IF1, COQ8A, UBE2C, EIF4A1, C7orf57, AKAP8, SEL1L,
PACSIN2, ZNF564, DYNLL1, ANKHD1-EIF4EBP3, ANKHD1, DDX23, RASSF7, LMNTD2, ST3GAL2, RCOR1, BOD1, KBTBD6, TRAF2, VBP1, ZSWIM4, ARHGAP19, PAK4, FEM1A, KBTBD7, RAB4B, TYK2, LBR, TMEM45A, WDPCP, MDH1,
GOLPH3L, BANP, SHKBP1, DAZAP2, CALCOCO1, TOM1, CCDC102A, NPRL2, CYB561D2, ZNF143, PANK4, PRRC2B, FRYL, SIM1, UBALD2, HIKESHI, STIL, PPRC1, PPP2R5A, DERL1, NUDCD1, CHMP4B, TCEA2, SKA2, PRR11,
STAU1, TIMM21, FBXO15, TBX6, KMT2E, PGP, PANK2, AP2A1, TSSC4, GLRX5, TMEM115, ATG9A, ANKZF1, PPP1R12C, STRIP2, SDF2L1, TMTC3, CEP290, TSNAXIP1, RANBP10, ZNF337, SCNM1, LYSMD1, PYCR3, AHCYL2,
TEDC1, CGGBP1, PRCC, CLPB, PEMT, CBX5, VPS50, HEPACAM2, ZNF654, AP3M2, ENSA, CALR3, C19orf44, OARD1, HSPH1, STK25, INVS, ERP44, WDR45, LRRC45, CENPX, CAPN10, NFYA, WNK1, ZFAND4,
ZFYVE1, SERTAD3, KPNB1, HNRNPA1, CCDC146, RANGAP1, UNK, KDM4B, FAM222A, NARF, BIRC5, CRTC2, MSMO1, TDRKH, LTA4H, AP2S1, WDR87, SIPA1L3, ANP32A, ING3, AHCTF1, TFPT, PRPF31, GTF2H4, WBP2,
RBM27, USP48, GTF2IRD2B, C1orf159, KIF1B, HSP90B1, UGP2, CTU1, ZGPAT, ARFRP1, ZNF444, RRBP1, DYNC1I2, TTBK2, SMPD3, FBXO48, APLF, GSPT1, CEP164, PCLAF, TPCN1, SCAF1, DNM1L, VCPIP1, C8orf44-SGK3,
TRAK2, STRADB, HSPA13, ZBTB18, VPS26B, NCAPD3, RALBP1, RAB29, MAP1LC3B2, DRC10, CHCHD3, MMACHC, CCDC163, PNKD, SOX6, C11orf58, GFUS, TMTC4, SEC61A1, SYT5, ZNF605, MED15, REXO2, COPS7B, TNRC6B,
PHF12, RBM42, G3BP1, PSPH, CCT6A, QTRT2, CCDC191, AAMP, CTDP1, SPSB3, INTS9, HMBOX1, MAD2L1BP, GTPBP2, ZSCAN22, FBXW11, MICOS13, HSD11B1L, PAFAH2, ELOC, RPGRIP1L, FTO, CCDC90B, MPI, ZNF331,
NFYC, NOP14, GRK4, ZNF56P, ABCB8, ZCCHC8, RPIA, BUB3, MYH10, MSANTD4, VIPAS39, AHSA1, CANX, FASTKD1, BTRC, ZNF101, PHB1, MSH2, RNASEH2C, PHF13, CDC6, SEC11C, BCL2L1, THYN1, ACAD8,
LUC7L, TTC13, ZNF8, ZFYVE19, DNAJC17, PDE6D, AGFG2, HDGFL2, TTC33, ARID4A, DNM2, GPSM3, KMT2B, FAM217B, STAT3, DUS3L, PAIP2B, VRK1, SNAPC3, FTL, LOC101927572, ALKBH6, WASF1, CDC40, UBQLN4,
LAMTOR2, SCRIB, KMT5C, RIC8B, PPP6R3, SMARCAL1, LCORL, TFEB, TMEM69, GPBP1L1, SCAMP4, ADAT3, TMEM60, PHTF2, FANCF, MAX, ZNF500, HBP1, TCF19, CCHCR1, GDI2, TOB1, SLC35B4, ZNF37A, ZNF687,
RAB1A, RFX2, CTF1, UNG, GATB, RMI1, KMT5A, HNRNPK, RPP40, FAM193A, DGAT1, SETMAR, ATP5PO, TMEM97, ING1, PPP1R12B, PPP1R13L, ZNF354A, C19orf53, TXNDC16, GPR137C, ATP5F1D, TMEM245, SLC11A2, FIS1,
GOT1, ZSWIM9, LIG1, RMND5A, DFFA, HNRNPC, CDKN3, THRAP3, RABAC1, TRAPPC3, RPL18A, NTAN1, TRAF7, USP35, KCTD21, NEDD8-MDP1, NEDD8, GMPR2, GBA1, TLE4, LETM1, TARBP2, CCP110, NUTF2, MGRN1,
JPT2, ZNF749, ZNF527, GART, SLC4A2, CDK5, CAPN15, VKORC1, TP53, WRAP53, ZW10, ZDHHC14, ABCF2, MRPL24, AK2, GPANK1, CSNK2B, PDK2, PES1, ACAP2, SMIM13, PA2G4, SLC26A2, SAP30L, CENPT,
FAR1, ATP5MF-PTCD1, ATP5MF, POLK, CERT1, LARS1, ZNF32, ZNF155, PEX26, CNPY2, TFDP2, WDR81, PRAF2, SYCP2, RTEL1, FYN, TOMM40, SHC1, JOSD2, DROSHA, C5orf22, UBN1, GLYR1, RHPN1, RPS13,
ZNF436, ZNF449, TNFAIP1, IFT20, OPA3, DDX39A, TANGO2, TPGS1, NMT1, DCAKD, ZNF85, MKI67, CKS1B, ABTB2, MXI1, POLR1F, ZNF133, UBE2V1, ZNF273, ORMDL3, ACTR1A, NOS3, ACP6, CALU, H2AZ2,
ZNF107, CMPK1, ZNF66, ZNF138, BOLA1, RAB40B, RNF103-CHMP3, ZNF680, NAA38, CYB5D1, MPND, ZNF563, MED11, MTRF1, ADSS2, CDK8, PLEKHA1, SERPINI1, PDCD10, LRCH4, FBXO24, GINS3, CNOT4, CLEC16A, ELOB,
EIF2AK3, ZNF420, VAPA, MTMR4, ZNF354B, GSK3B, DAAM1, ZFYVE28, CFAP99, KAT6A, MPV17L2, FBXO46, IFT70A, PTCD3, POLR1A, ATP5MC1, NUDT2, KIF24, ITPR1, DESI2, ZNF714, BICD2, LSM1, BAG4, SLX1B,
SLX1A, BOLA2B, BOLA2, AKIRIN2, SLC7A6OS, PRMT7, FAM185A, FYCO1, ZNF875, LIN37, NLK, HYCC1, DRAP1, CSRNP2, C11orf68, ZMAT5, UQCR10, IFT70B, MTMR12, ZNF225, EVI5L, CNNM2, ZBTB7A, DCUN1D4, CIAO2A,
TOR2A, ZNF92, TMEM161A, AMMECR1L, NEMP1, MTFR2, ISOC2, ZNF169, SNX16, ZNF626, TOM1L2, NDUFA2, IK, DRC3, BOLA2-SMG1P6, RBL1, KANSL2, SDCCAG8, CEP170, SUGP1, MAU2, CEP128, RPP30, ARL6, FBXO9,
SUFU, H3-3B, C22orf39, IMMP1L, ELP4, PSMA5, MEN1, ANTKMT, PGM2L1, GPKOW, TPRN, SP1, ZNF430, GTF2I, MARS1, ARHGAP9, DDX39B, SNRPD3, GUCD1, ESCO2, FNTB, GPR108, SIN3A, RAD52, NCLN,
RAB40C, ABLIM2, RTF2, NFE2L1, ARMH3, TRABD, CBX8, CCDC117, SPAG7, SP2, SLC38A9, NFAT5, USP16, CLDND1, RPS6KB2, TBC1D10B, MYL11, ZNF672, TMEM43, SLC25A19, CHCHD4, RGS9BP, ANKRD27, SYMPK, FOXA3,
PROSER3, MVD, IFRD1, MXD4, FCSK, CBX1, PHLPP1, CDK5RAP3, AP2M1, OSCAR, NDUFA3, FBXL19, GTF2IRD2, ELAVL2, ZNF473, VRK3, UBR2, B3GALNT2, GGPS1, ARID4B, ZNF44, GOLGB1, ABRAXAS2, MZT1, BORA,
MYH9, RAB3A, CEP97, ZFYVE21, XRCC3, WDFY2, RBM6, BRMS1L, ZNF24, ERV3-1-ZNF117, ERV3-1, ATG4C, RAB5B, TOP2A, PCNT, C21orf58, N4BP2L2, MTF2, BAZ1B, NCOA3, RAB30, HTRA2, BRINP2, NSDHL, CETN2,
C9orf85, ABHD17B, NUTM2E, MFSD12, AHCY, ZNF354C, HAPSTR1, GPR137, FOXN2, DNAAF3, CSDE1, HINT2, ARVCF, PUS3, DDX25, NAPG, SWSAP1, CLP1, METTL26, GLO1, BUB1B, MRPS11, MRPL46, PRKCI, PIN1,
KCTD2, ATP5PD, SF3B5, SLC2A8, BCAS3, LAPTM4A, ZNF43, PRADC1, OSBP, CCT7, TMEM186, PMM2, HIRIP3, CBLB, PNPLA6, YWHAG, DPF1, DNAJA3, POMP, TMED5, CCDC18, MTM1, SNX25, HMGN1, CNPY3,
TAGLN2, RPAIN, NUP88, TSLIG3C, BCORL1, PABPC1, VAMP7, TTLL5, ERG28, ZNF93, SYNGR4, GSK3A, COX7C, RALGAPA2, YIF1A, PRMT6, ASF1B, ZNF583, ZNF730, PHF23, TMEM258, FEN1, DCLRE1C, MRPL4, ALG14,
NRDE2, KATNAL1, SSNA1, ANAPC2, ZMYM5, WHAMM, PI4K2A, RPLP2, YJU2B, SIRT4, CALR, ZNF341, ABCC5, TMEM59, EIF5, SERBP1, MXD1, CANT1, MAP3K3, TMX3, CCDC102B, GINS4, CEP131, ZNF140, RCN2,
ATP5F1E, OGDH, C12orf43, KIF20A, KCNAB2, BRD8, TMEM127, CIAO1, TMED9, SORT1, CHAF1A, TOE1, MUTYH, KCTD7, STARD10, UBE2T, PCYOX1L, MTRNR2L8, KDM4A, DNAJC18, ABHD2, HIBADH, CDC25A, POLM, TSC2,
NTHL1, PABPN1, RPS26, SNX32, DNAJB12, ZNF189, MRPL50, FBH1, RNF5, AGPAT1, SFXN5, SNX17, KRR1, EIF2B4, NUDT13, EHBP1, ZRANB3, R3HDM1, NPAS4, TCERG1, COA3, CNTD1, CKAP2, C10orf143, SPC25,
PANK3, NFATC2IP, ANKRD16, CHLSN, LMNB2, EIF2B2, FLAD1, CAT, ZFP91, ARAF, FAM117A, PIK3R3, UQCRC2, JTB, MIB2, CDKN2D, ATXN7L3, SARNP, ORMDL2, NFYB, ZNF57, ZNF235, ZNF213, RSPRY1, PSME3IP1,
ASXL1, NAPB, ZSCAN20, INKA2, YJU2, TK1, ELMO2, RRP9, PARP3, MTRNR2L2, ZNF26, TM9SF4, HSPA5, RUVBL1, LPXN, ZBTB3, PODNL1, DCAF15, ZMYM2, YPEL2, RPTOR, WASF2, TNFRSF4, MXD3, GEMIN6,
HSPB6, SLC39A1, CREB3L4, AMD1, TSACC, PCNX3, CCT3, KMT2A, FUNDC2, SELENOI, ADGRF3, TRIAP1, PGD, HSD17B12, FDPS, STARD3NL, INPP5B, ANP32E, CDK19, ZNF230, LMAN2, IARS1, ZNF224, PPP2R5B, H2BC17,
SIPA1L2, CEP152, ACBD7, SAMD4B, CFL1, WBP1, OSBPL2, SHQ1, TECPR1, STK11, BAZ2A, DYRK1B, PLEKHH3, CCDC137, TXNIP, RAP2A, PTBP1, INTS11, CPTP, ZNF737, MRTO4, EMC1, SKP2, LMBRD2, ASL,
CYC1, ZSCAN32, ZNF174, PPWD1, CENPK, TESK2, TSN, CENPA, POMZP3, ZNF253, GATA2, ZNF91, ATL3, COPS4, DIAPH3, HAUS6, CENPM, NKIRAS1, HSCB, CHEK2, ZNF782, IDI1, POLR1G, GPT2, TMEM109,
MAP4, MED27, MPRIP, EXO5, POMT2, GSTZ1, TBL3, ZSWIM3, ACOT8, RCL1, PSMD3, AKAP13, ATXN7L2, OTUD5, NCKAP1, TRMT61B, CWC25, ZUP1, KAT6B, MCOLN1, CNOT10, HGS, ARL16, ZNF669, PPM1B,
CNIH4, PTPN13, KMT5B, L3MBTL2, CAMTA1, ZNF554, ARL4A, KLF5, ZNF573, FKTN, DHTKD1, ZSCAN4, SCAMP3, TCP1, MRPL18, CCNT2, POLRMT, MTF1, LMTK3, SAP30, GET3, CYTH2, ZMYM6, RP2, BET1
